# autosomal recessive nonsyndromic deafness 61

Organism: Mus musculus
Source: Alliance of Genome Resources disease annotations
Evidence codes: IEA electronic annotation

An autosomal recessive nonsyndromic deafness that is characterized by early childhood-onset moderate to severe sensorineural hearing loss and has material basis in mutation in the SLC26A5 gene on chromosome 7q22.

Associated genes (1):
- Slc26a5 (solute carrier family 26, member 5): implicated via orthology, IEA based on SLC26A5 (Hsa)

Identifier: DOID:0110513
Synonyms: autosomal recessive deafness 61; AUTOSOMAL RECESSIVE NONSYNDROMIC HEARING LOSS 61; DFNB61
Parent terms: is a autosomal recessive nonsyndromic deafness
